# mustard

Organism: Homo sapiens
Source: Harmonizome dataset GeneRIF Biological Term Annotations
Set type: biological term
Association: gene-biological term associations from literature-supported statements describing functions of genes
Measurement: association by literature curation

Genes (12):
- CASP8 (caspase 8)
- FADD (Fas associated via death domain)
- NFKB1 (nuclear factor kappa B subunit 1)
- CSF3 (colony stimulating factor 3)
- CCL11 (C-C motif chemokine ligand 11)
- IL6 (interleukin 6)
- IL5 (interleukin 5)
- CSF2 (colony stimulating factor 2)
- CCL5 (C-C motif chemokine ligand 5)
- RELA (RELA proto-oncogene, NF-kB subunit)
- TRPA1 (transient receptor potential cation channel subfamily A member 1)
- ACE (angiotensin I converting enzyme)
